Organism: Homo sapiens
Source: GenCC gene-disease validity submissions

Genes (1):
- ACTB (actin beta): moderate (autosomal dominant, Ambry Genetics); moderate (autosomal dominant, ClinGen) PMID:10411937 PMID:30315159; strong (autosomal dominant, PanelApp Australia) PMID:10411937 PMID:30315159; supportive (autosomal dominant, Orphanet) PMID:30315159

Disease: ACTB-associated syndromic thrombocytopenia
Identifier: MONDO:0100433
